NADP binding (GO:0050661)
Mus musculus, miEAA, GO Annotations indirect mature

microRNAs (27):
- mmu-miR-129-2-3p
- mmu-miR-466d-5p
- mmu-let-7b-5p
- mmu-miR-146b-5p
- mmu-miR-1892
- mmu-miR-199b-3p
- mmu-miR-3064-5p
- mmu-miR-199a-3p
- mmu-miR-335-3p
- mmu-miR-124-3p
- mmu-miR-181a-5p
- mmu-miR-466l-5p
- mmu-miR-340-5p
- mmu-miR-3104-3p
- mmu-miR-1941-5p
- mmu-miR-324-3p
- mmu-miR-466i-5p
- mmu-miR-466k
- mmu-miR-466l-3p
- mmu-miR-146a-5p
- mmu-miR-129-5p
- mmu-miR-3085-3p
- mmu-miR-129-1-3p
- mmu-miR-9-5p
- mmu-miR-26a-5p
- mmu-miR-325-3p
- mmu-miR-450b-3p
